Organism: Mus musculus
Source: Mouse Genome Informatics, Mammalian Phenotype annotations of single-gene genotypes

Genes whose perturbation gives this phenotype (21):
- Amph (amphiphysin): Amph<tm1Pdc>/Amph<tm1Pdc> PMID:11879655
- Ap1s2 (adaptor-related protein complex 1, sigma 2 subunit): Ap1s2<tm1Pschu>/Ap1s2<tm1Pschu> PMID:20203623
- Caly (calcyon neuron-specific vesicular protein): Caly<tm1.1Cber>/Caly<tm1.1Cber> PMID:16595675
- Cc2d1a (coiled-coil and C2 domain containing 1A): Cc2d1a<tm1Zjc>/Cc2d1a<tm1Zjc> PMID:21273312
- Cdh2 (cadherin 2): Cdh2<em1Obir>/Cdh2<em1Obir> PMID:34702855
- Clta (clathrin light chain A): Clta<tm1.2Fmb>/Clta<tm1.2Fmb> PMID:32907943
- Cltb (clathrin light chain B): Cltb<tm1(KOMP)Vlcg>/Cltb<tm1(KOMP)Vlcg> PMID:32907943
- Dbnl (drebrin-like): Dbnl<tm1Jwnd>/Dbnl<tm1Jwnd> PMID:16601697
- Dnajc6 (DnaJ heat shock protein family (Hsp40) member C6): Dnajc6<tm1Legr>/Dnajc6<tm1Legr> PMID:20160091
- Dnm1 (dynamin 1): Dnm1<tm1Pdc>/Dnm1<tm1Pdc> PMID:17463283
- Ip6k1 (inositol hexaphosphate kinase 1): Ip6k1<em1Seyk>/Ip6k1<em1Seyk> PMID:32252022
- Itsn1 (intersectin 1 (SH3 domain protein 1A)): Itsn1<tm1.1Mapr>/Itsn1<tm1.1Mapr> PMID:18676989; Itsn1<tm2.1Mapr>/Itsn1<tm2.1Mapr> PMID:18676989
- Pacsin1 (protein kinase C and casein kinase substrate in neurons 1): Pacsin1<tm1.1Bqu>/Pacsin1<tm1.1Bqu> PMID:21926968
- Pip5k1c (phosphatidylinositol-4-phosphate 5-kinase, type 1 gamma): Pip5k1c<tm2.1Ref>/Pip5k1c<tm2.1Ref> PMID:22976293; Pip5k1c<tm1.2Ref>/Pip5k1c<tm1.2Ref> PMID:22976293
- Snap91 (synaptosomal-associated protein 91): Snap91<tm1.1Tmar>/Snap91<tm1.1Tmar> PMID:26412491
- Ston2 (stonin 2): Ston2<tm1Vha>/Ston2<tm1Vha> PMID:23345427
- Stx1a (syntaxin 1A (brain)): Stx1a<tm1Migar>/Stx1a<+> PMID:24136198
- Stx1b (syntaxin 1B): Stx1b<tm1.1Sud>/Stx1b<tm1.1Sud> PMID:18703708; Stx1b<tm1Tmis>/Stx1b<tm1Tmis> PMID:24587181
- Syn1 (synapsin I): Syn1<tm1Noh>/Syn1<tm1Noh> PMID:10352020
- Tbc1d24 (TBC1 domain family, member 24): Tbc1d24<tm1b(EUCOMM)Hmgu>/Tbc1d24<+> PMID:30335140
- Unc13a (unc-13 homolog A): Unc13a<tm2Bros>/Unc13a<tm2Bros> PMID:11792326

Phenotype: abnormal synaptic vesicle recycling
any functional anomaly in the process of the fusion of a subpopulation of synaptic vesicles with the cell membrane at the active zone, the subsequent endocytosis back from the plasma membrane, the refilling of these vesicles with neurotransmitters, and trafficking back to the active zone pool of vesicles
Identifier: MP:0004770
Parent terms: is a abnormal neuron physiology
